Organism: Homo sapiens
Source: TFLink, small- and large-scale evidence

Targets (1):
- KMT5A (lysine methyltransferase 5A)

Transcription factor: PRDM2 (PR/SET domain 2)
